Organism: Mus musculus
Source: miEAA, GO Annotations indirect mature

microRNAs (28):
mmu-miR-380-3p, mmu-miR-1958, mmu-miR-146a-3p, mmu-miR-342-3p, mmu-miR-1929-5p, mmu-miR-377-3p, mmu-miR-146b-5p, mmu-miR-129-5p, mmu-miR-206-3p, mmu-miR-26a-5p, mmu-miR-34a-3p, mmu-miR-324-3p, mmu-miR-9-5p, mmu-miR-149-5p, mmu-miR-7116-3p, mmu-miR-128-3p, mmu-miR-6951-3p, mmu-miR-139-5p, mmu-miR-216b-5p, mmu-let-7b-5p, mmu-miR-1a-3p, mmu-miR-694, mmu-miR-146a-5p, mmu-miR-34a-5p, mmu-miR-129b-5p,
mmu-miR-124-5p, mmu-miR-568, mmu-miR-34c-5p

microRNA set: regulation of somitogenesis (GO:0014807)
